Relations of Homo sapiens DYNLL1 in MSigDB transcription factor motif sets, through Pathway Commons

DYNLL1 has its expression controlled by AHR; CBFA2T2; CBFA2T3; EGR1; EGR2; EGR3; MIF; NR3C1; PAX3; PTF1A; RFX1; RUNX1; SP1; TLX2; ZIC1; ZIC2; ZIC3.